Organism: Homo sapiens
Source: Harmonizome dataset GeneRIF Biological Term Annotations
Set type: biological term
Association: gene-biological term associations from literature-supported statements describing functions of genes
Measurement: association by literature curation

Genes (27):
- GSTM1 (glutathione S-transferase mu 1)
- MST1 (macrophage stimulating 1)
- CDKN2A (cyclin dependent kinase inhibitor 2A)
- CYP1A1 (cytochrome P450 family 1 subfamily A member 1)
- MGMT (O-6-methylguanine-DNA methyltransferase)
- TP53 (tumor protein p53)
- ST14 (ST14 transmembrane serine protease matriptase)
- ITGB4 (integrin subunit beta 4)
- F7 (coagulation factor VII)
- NFKB1 (nuclear factor kappa B subunit 1)
- ITGA3 (integrin subunit alpha 3)
- ITGB1 (integrin subunit beta 1)
- IFNB1 (interferon beta 1)
- JUN (Jun proto-oncogene, AP-1 transcription factor subunit)
- TBK1 (TANK binding kinase 1)
- MSMB (microseminoprotein beta)
- WIF1 (Wnt inhibitory factor 1)
- VWF (von Willebrand factor)
- ITGA6 (integrin subunit alpha 6)
- VAPB (VAMP associated protein B and C)
- MST1R (macrophage stimulating 1 receptor)
- APOB (apolipoprotein B)
- ATL1 (atlastin GTPase 1)
- APOE (apolipoprotein E)
- APOA4 (apolipoprotein A4)
- CRISP3 (cysteine rich secretory protein 3)
- PLAUR (plasminogen activator, urokinase receptor)

Gene list: msp
